Organism: Homo sapiens
Source: Harmonizome dataset HMDB Metabolites of Enzymes
Set type: metabolite
Association: protein-metabolite associations by manual literature curation
Measurement: association by literature curation

Genes (34):
SLC27A1, CPT2, APOA1, CD36, MOGAT2, APOC3, LPL, APOA5, CES1, PNPLA4, LIPA, MGLL, LIPC, PNLIPRP1, APOE, MOGAT3, CPT1B, P4HB, PNPLA3, MTTP, CPT1A, PNLIPRP2, DGAT2, MOGAT1, LIPG,
PLB1, APOA4, APOB, PNLIP, DGAT1, LIPE, CEL, LIPF, CETP

Gene set: TG(20:1(11Z)/18:2(9Z,12Z)/20:4(5Z,8Z,11Z,14Z))
Link: http://www.hmdb.ca/metabolites/HMDB50593
